Scml2 (Scm polycomb group protein like 2)
Mus musculus, TransmiR v3, ChIP-seq

Level 1: binding at a predicted promoter (1):
mmu-mir-6236
